Organism: Caenorhabditis elegans
Source: Alliance of Genome Resources disease annotations
Evidence codes: IEA electronic annotation

Associated genes (14):
- B0205.4 (L-Fucosyltransferase): marker via orthology, IEA based on FUT1 (Hsa), FUT2 (Hsa)
- bec-1 (Beclin homolog): marker via orthology, IEA based on BECN1 (Hsa)
- daf-18 (Phosphatidylinositol 3,4,5-trisphosphate 3-phosphatase and dual-specificity protein phosphatase daf-18): marker via orthology, IEA based on PTEN (Hsa)
- hsp-90 (Heat shock protein 90): marker via orthology, IEA based on HSP90AA1 (Hsa), HSP90AB1 (Hsa)
- idh-1 (Isocitrate dehydrogenase): implicated via orthology, IEA based on IDH1 (Hsa)
- idh-2 (Isocitrate dehydrogenase): implicated via orthology, IEA based on IDH2 (Hsa)
- let-526 (ARID domain-containing protein): marker via orthology, IEA based on ARID1A (Hsa)
- let-60 (Ras protein let-60): implicated via orthology, IEA based on Kras (Mmu); IEA based on KRAS (Hsa)
- lin-45 (Raf homolog serine/threonine-protein kinase): implicated via orthology, IEA based on BRAF (Hsa), Braf (Rno)
- lrp-2 (EGF-like domain-containing protein): implicated via orthology, IEA based on LRP1B (Hsa)
- pbrm-1 (Bromo domain-containing protein;HMG box domain-containing protein): marker via orthology, IEA based on PBRM1 (Hsa)
- plr-1 (putative E3 ubiquitin-protein ligase plr-1): marker via orthology, IEA based on RNF43 (Hsa)
- rnt-1 (Runt-related transcription factor rnt-1): marker via orthology, IEA based on RUNX1 (Hsa)
- sma-4 (Dwarfin sma-4;MH2 domain-containing protein): marker via orthology, IEA based on SMAD4 (Hsa)

Further genes annotated to more specific terms (2):
- elt-1 (GATA-type domain-containing protein;Transcription factor elt-1)
- set-16 (PHD-type domain-containing protein)

Disease: intrahepatic cholangiocarcinoma
A cholangiocarcinoma that arises from the intrahepatic bile duct epithelium in any site of the intrahepatic biliary tree.
Identifier: DOID:4928
Synonyms: intrahepatic bile duct carcinoma; peripheral cholangiocarcinoma
Parent terms: is a cholangiocarcinoma
Child terms with annotated genes: Klatskin's tumor (4)
